Gene set: MP_ABNORMAL_MUSCLE_CELL_GLUCOSE_UPTAKE
Species: Mus musculus
Database: MSigDB 2026.2.Mm, Mammalian Phenotype Ontology
Description: anomaly in the ability of muscle cells to take in glucose
Exact source: MP:0004130

Members (55):
Prkab2, Gatm, Cebpa, Enho, C2cd5, Cd36, Tbc1d4, Pik3r1, Slc2a4, Kcna3, Tbc1d1, Steap4, Prkca, Gys1, Fabp3, Ceacam2, Ppp1r3c, Cbl, Crtc3, Slc27a1, Abhd6, Cpt1c, Ppp1r3a, Degs1, Pparg,
Thra, Ralgapa1, Ins2, Inpp5k, Col5a3, Prkaa1, Prkaa2, Tlr4, Ppara, Thrb, Epm2a, Nr1h2, Cebpb, Foxk2, Txnip, Sik2, Rtn2, Arfgef3, Lipe, Tnks, Slc13a5, Prkcq, Rarres2, Abhd15, Ank2,
Gnas, Lmbrd1, Plin5, Akt2, Abcc9
